# Brugada syndrome 7

Organism: Rattus norvegicus
Source: Rat Genome Database disease ontology annotations
Evidence codes: ISO sequence orthology; ISS sequence or structural similarity

A Brugada syndrome that has material basis in heterozygous mutation in the SCN3B gene on chromosome 11q24.

Genes annotated directly (1):
- Scn3b (sodium voltage-gated channel beta subunit 3): ISO from CTD; ISO from OMIM; ISO from ClinVar PMID:16199547; 1 more

Identifier: DOID:0110224
Synonyms: BRGDA7; SCN3B-RELATED CONDITION
Parent terms: is a Brugada syndrome; is a familial atrial fibrillation; is a autosomal dominant disease
